Regulation of Telomerase
Rattus norvegicus, NCI-Nature Pathway Interaction Database, Enrichment Map gene sets

Note: members projected from human orthologs

Genes (55):
- Smg6 (SMG6 nonsense mediated mRNA decay factor)
- Pot1 (protection of telomeres 1)
- Tinf2 (TERF1 interacting nuclear factor 2)
- Hdac1 (histone deacetylase 1)
- Myc (MYC proto-oncogene, bHLH transcription factor)
- Rad1 (RAD1 checkpoint DNA exonuclease)
- Rad50 (RAD50 double strand break repair protein)
- Mxd1 (max dimerization protein 1)
- Terf1 (telomeric repeat binding factor 1)
- Terf2 (telomeric repeat binding factor 2)
- Tgfb1 (transforming growth factor, beta 1)
- Mapk3 (mitogen activated protein kinase 3)
- Cdkn1b (cyclin-dependent kinase inhibitor 1B)
- Sp3 (Sp3 transcription factor)
- Ube3a (ubiquitin protein ligase E3A)
- Mre11 (MRE11 double strand break repair nuclease)
- Nr2f2 (nuclear receptor subfamily 2, group F, member 2)
- Hdac2 (histone deacetylase 2)
- E2f1 (E2F transcription factor 1)
- Hsp90aa1 (heat shock protein 90 alpha family class A member 1)
- Jun (Jun proto-oncogene, AP-1 transcription factor subunit)
- Ywhae (tyrosine 3-monooxygenase/tryptophan 5-monooxygenase activation protein, epsilon)
- Sp1 (Sp1 transcription factor)
- Rbbp7 (RB binding protein 7, chromatin remodeling factor)
- Akt1 (AKT serine/threonine kinase 1)
- Atm (ATM serine/threonine kinase)
- Terf2ip (TERF2 interacting protein)
- Wt1 (WT1 transcription factor)
- Pinx1 (PIN2/TERF1 interacting, telomerase inhibitor 1)
- Il2 (interleukin 2)
- Ccnd1 (cyclin D1)
- Smad3 (SMAD family member 3)
- Hnrnpc (heterogeneous nuclear ribonucleoprotein C)
- Irf1 (interferon regulatory factor 1)
- Egf (epidermal growth factor)
- Tnks (tankyrase)
- Hus1 (HUS1 checkpoint clamp component)
- Znfx1 (zinc finger, NFX1-type containing 1)
- Mapk1 (mitogen activated protein kinase 1)
- Egfr (epidermal growth factor receptor)
- Ifng (interferon gamma)
- Mtor (mechanistic target of rapamycin kinase)
- Smg5 (SMG5 nonsense mediated mRNA decay factor)
- Fos (Fos proto-oncogene, AP-1 transcription factor subunit)
- Nbn (nibrin)
- Max (MYC associated transcriptional regulator X)
- Sap18 (Sin3A associated protein 18)
- Abl1 (ABL proto-oncogene 1, non-receptor tyrosine kinase)
- Parp2 (poly (ADP-ribose) polymerase 2)
- Esr1 (estrogen receptor 1)
- Nfkb1 (nuclear factor kappa B subunit 1)
- Xrcc5 (X-ray repair cross complementing 5)
- Xrcc6 (X-ray repair cross complementing 6)
- Acd (ACD, shelterin complex subunit and telomerase recruitment factor)
- Tert (telomerase reverse transcriptase)
